PMC1894940__F5
Homo sapiens, Harmonizome dataset PFOCR Pathway Figure Associations 2024

Inhibition of COX-2 modulates multiple functional pathways during acute inflammation and pain (Pathway Figure Optical Character Recognition, )

Study: PMC1894940
Link: https://pfocr.wikipathways.org/figures/PMC1894940__F5.html
Set type: pathway
Association: protein-pathway associations extracted from figures in published literature
Measurement: association by literature curation

Genes (7):
- ALOX12B (arachidonate 12-lipoxygenase, 12R type)
- ALOX15B (arachidonate 15-lipoxygenase type B)
- ALOXE3 (arachidonate epidermal lipoxygenase 3)
- HPGD (15-hydroxyprostaglandin dehydrogenase)
- IL6 (interleukin 6)
- SOCS3 (suppressor of cytokine signaling 3)
- SOD2 (superoxide dismutase 2)
